Organism: Homo sapiens
Source: Enrichr library DisGeNET
Set type: genes associated with a disease
Resource: https://www.disgenet.org

Genes (56):
- TCIRG1 (T cell immune regulator 1, ATPase H+ transporting V0 subunit a3)
- ORC6 (origin recognition complex subunit 6)
- TYROBP (transmembrane immune signaling adaptor TYROBP)
- GMNN (geminin DNA replication inhibitor)
- CLCN7 (Cl-/H+ antiporter 7)
- IDUA (alpha-L-iduronidase)
- GDF5 (growth differentiation factor 5)
- COL9A3 (collagen type IX alpha 3 chain)
- COMP (cartilage oligomeric matrix protein)
- PHYH (phytanoyl-CoA 2-hydroxylase)
- BMPR1B (bone morphogenetic protein receptor type 1B)
- PTH1R (parathyroid hormone 1 receptor)
- HSPG2 (heparan sulfate proteoglycan 2)
- SLC26A2 (solute carrier family 26 member 2)
- CDC6 (cell division cycle 6)
- RMRP (RNA component of mitochondrial RNA processing endoribonuclease)
- PIGL (phosphatidylinositol glycan anchor biosynthesis class L)
- SNX10 (sorting nexin 10)
- DYM (dymeclin)
- SHOX (SHOX homeobox)
- TNFSF11 (TNF superfamily member 11)
- MMP9 (matrix metallopeptidase 9)
- KIF7 (kinesin family member 7)
- COL2A1 (collagen type II alpha 1 chain)
- CDT1 (chromatin licensing and DNA replication factor 1)
- COL9A1 (collagen type IX alpha 1 chain)
- LMBR1 (limb development membrane protein 1)
- TRAPPC2 (trafficking protein particle complex subunit 2)
- INPPL1 (inositol polyphosphate phosphatase like 1)
- ACP5 (acid phosphatase 5, tartrate resistant)
- TBX4 (T-box transcription factor 4)
- COL9A2 (collagen type IX alpha 2 chain)
- B3GALT6 (beta-1,3-galactosyltransferase 6)
- CTSK (cathepsin K)
- SMAD4 (SMAD family member 4)
- PCNT (pericentrin)
- CA2 (carbonic anhydrase 2)
- ORC4 (origin recognition complex subunit 4)
- ORC1 (origin recognition complex subunit 1)
- PEX7 (peroxisomal biogenesis factor 7)
- KIF1A (kinesin family member 1A)
- SMARCAL1 (SNF2 related chromatin remodeling annealing helicase 1)
- TREM2 (triggering receptor expressed on myeloid cells 2)
- PORCN (porcupine O-acyltransferase)
- LEMD3 (LEM domain containing 3)
- CDC45 (cell division cycle 45)
- ACAN (aggrecan)
- RETREG1 (reticulophagy regulator 1)
- WNK1 (WNK lysine deficient protein kinase 1)
- PTPN11 (protein tyrosine phosphatase non-receptor type 11)
- MMP13 (matrix metallopeptidase 13)
- SCN9A (sodium voltage-gated channel alpha subunit 9)
- HPGD (15-hydroxyprostaglandin dehydrogenase)
- TGDS (TDP-glucose 4,6-dehydratase)
- LONP1 (lon peptidase 1, mitochondrial)
- SLCO2A1 (solute carrier organic anion transporter family member 2A1)

Set: Abnormality of epiphysis morphology
